Disease: Barth syndrome
Species: Saccharomyces cerevisiae S288C
Database: Alliance of Genome Resources disease annotations
Description: A 3-methylglutaconic aciduria that is characterized by dilated cardiomyopathy with endocardial fibroelastosis, a predominantly proximal skeletal myopathy, growth retardation, neutropenia, and organic aciduria, particularly excess of 3-methylglutaconic acid and that has material basis in mutation in the tafazzin gene on chromosome Xq28.
Identifier: DOID:0050476
Synonyms: 3 methylglutaconicaciduria type 2; 3-methylglutaconic aciduria type 2; 3-Methylglutaconicaciduria Type II; 3-methylglutaconic aciduria type II; BTHS; cardioskeletal myopathy-neutropenia syndrome
Parent terms: is a 3-methylglutaconic aciduria; is a X-linked recessive disease; is a congenital heart disease; is a syndrome; is a lipid metabolism disorder; is a Multiple Abnormalities
Evidence codes: IEA electronic annotation; IMP mutant phenotype; ISS sequence or structural similarity

Associated genes (3):
- MRS2 (Mrs2p): implicated, IMP PMID:37721533; ISS based on MRS2 (Hsa) PMID:37721533
- TAZ1 (lysophosphatidylcholine acyltransferase): implicated via orthology, IEA based on TAFAZZIN (Hsa), Tafazzin (Mmu), Taz (Dme) | implicated, IMP PMID:21300850; IMP PMID:25688091; IMP PMID:28188263; 12 more
- FPR1 (peptidylprolyl isomerase FPR1): implicated via orthology, IEA based on Fkbp1a (Mmu)
